# Pseudopodium

Organism: Homo sapiens
Source: Harmonizome dataset COMPARTMENTS Text-mining Protein Localization Evidence Scores 2025
Set type: cellular component
Association: protein-cellular component associations from automated text-mining of biomedical literature
Measurement: association by text-mining

A temporary cytoplasmic extrusion by means of which an ameba or other ameboid organism or cell moves about or engulfs food. (BRENDA Tissue and Enzyme Source Ontology, BTO_0002610)

Genes (1000):
CDC42, RHOA, MYH14, WAS, AKT1, FN1, WASL, CFL2, PIK3CG, CTTN, TLN1, HCLS1, VCL, SRC, CLSTN1, EZR, DOCK1, TLN2, PIK3CA, PIK3CB, GULP1, MSN, RIPK2, BRK1, FZR1,
WASF2, VASP, PTEN, SELENOP, PLEK2, PLEK, RDX, FBF1, ELMO3, ITGB2, ITGA2B, CXCL12, FLNA, EGF, ELMO2, RAC2, TGFB1, PFN4, CYFIP2, ELMO1, PFN3, RAB11FIP1, PFN1, TNF, LASP1,
FSCN1, VAV1, CD44, MYO1B, ICAM1, GAPDH, MMP14, IL6, ARF6, IFT122, SYK, PTK2, IL1B, IQGAP1, FLNB, KLHL41, RAB5A, ZYX, CXCL8, CXCR4, CDH2, RABIF, RHOG, BCAR1, MMP9,
IL10, NCKAP1, NCKAP1L, ITGAM, SYNE3, CD4, CTNNB1, FLNC, MRC1, AHNAK, EGFR, BGLAP, IFNG, WASF1, CRK, DNM2, VWF, PIK3C3, SELL, GSN, RAB25, SCIN, RHOC, RUNX2, ANXA5,
ITGB3, SELPLG, SUCLG2, PXDN, PXDNL, CXXC1, IL4, PECAM1, LIMK1, TIAM1, CD8A, ITGB1, CDH17, RAB11A, CLEC7A, SELE, PTPRC, TLR4, DIAPH3, MTOR, CD34, CCL2, CSF2, TP53, NCK1,
MAPK3, CDC42BPA, MMP2, LRPAP1, VCAM1, FPR1, EEA1, TLR2, SYNGAP1, SNAI1, ARPC2, WHAMM, VTN, WDR35, PI3, CALM3, ARHGEF2, SEPTIN9, CSF1, CALML3, CALML6, CALML4, CALML5, BMP2, LAMP1,
WASF3, ROCK1, CYRIB, DOCK2, ERBB2, CD86, ICAM2, CXCR2, CDH5, MYC, RAPH1, GP1BA, CCR7, LYN, SH3PXD2A, FMNL1, FCGR2A, ARHGDIA, CCL21, ARHGAP24, PREX1, CAV1, FCGR3B, CORO1A, THPO,
FERMT3, ITGAX, WIPF1, STAT3, RNASE1, ACTR2, HIF1A, JMY, FCGR1A, LOC124905743, PF4, ITGAL, GNA12, MYO1F, OCRL, S100A11, CD68, ZEB1, SCARB2, CCL19, ARHGAP35, CD63, ABI1, CD163, CCL5,
MTM1, CD36, F3, ARHGEF1, SCARB1, PIKFYVE, PEAK1, VAMP3, DGKA, BAIAP2, MYLK3, ENTPD8, ERVW-1, CLIC3, VAV2, MCF2, RACGAP1, SNAI2, GRB2, ANXA2, MYO1A, CD47, IL2, IL1A, ILK,
PLEC, SLTM, KDR, DIAPH1, CD80, CASP3, SLC9A1, MPO, ARHGEF11, ARPC3, MYH9, BCL2, SLCO6A1, CCR2, GP6, INS, TINAGL1, VAMP7, ENTPD3, DNAH8, ROCK2, C3, MYO5A, DAAM1, INPP5D,
PTK2B, CX3CR1, ARHGAP12, ERVFRD-1, ARHGAP8, CD9, CLIP1, CXCR1, NEXN, DOCK3, ARHGAP25, ERV3-1, MEGF10, ARPC1B, CCL3, ENTPD1, FYN, GNA13, NEDD9, ARHGAP1, RAB4A, ARAP3, ARHGAP22, TJP1, RAB35,
PLA2G1B, TNFSF11, HCK, SIRPA, CCR5, TIMD4, CYFIP1, IL13, ACTN1, CXCL1, ABL1, FMNL2, F2R, PIP5K1C, PPBP, P2RY12, RHOB, PALLD, CCND1, CARMIL1, MYO5B, PRKD1, F11R, MAPK1, APBB1IP,
JUN, ACTG1, P2RY2, ARF1, GSK3B, ELANE, ITGA2, KIT, PF4V1, NFKB1, PLAU, ABI2, ACTA1, MFGE8, AMPH, PANX1, GAS6, CD209, GAB2, PPP1R9B, CASP1, INPP5B, MYO1D, RTKN, TFRC,
CYBB, MYO10, EPS8, RABEP1, MYD88, RALGDS, TG, BRAF, CD40, ARHGEF12, ACTN4, LTF, PLCD1, CCDC88A, TWIST1, P2RX4, PRKACG, FHOD1, PRKCA, HRAS, KITLG, RAB11FIP5, PRKACB, SNX9, PPP1R12A,
THY1, LTB4R, ADAM17, MYO1E, IL18, CXCR3, HSP90AA1, MYO9B, ARHGEF7, CD81, SLC66A1, FGR, ENG, CXCL10, STIM1, LPP, INPPL1, ARRB2, CD274, MMP1, FGF16, RAB8A, FGF4, FASLG, CSF3,
CTSS, CD2, CSK, SYNE2, AXL, RAB27A, STAB2, HSP90AB1, CXCR5, IGF1, MPL, FCGR2B, CALR, SYT7, TUBB, NT5E, MYH10, PEAK3, HSPA4, TWF1, LCK, FGF8, EPB41, RAB21, ESR1,
ARPC5, RALA, CD40LG, FGF7, NTRK1, PLG, CLEC4E, CTSD, CSF1R, CLEC1B, CYTH1, CXCL13, PPAN-P2RY11, ARRB1, NHERF1, FGF6, ARPC1A, TWF2, CYCS, BIN1, MERTK, EPHA2, FGF17, ADCY9, MAP2K1,
FGF22, PLCG1, FGF9, FGF20, SUN1, FGF5, NCF1, PROM1, FGF18, NCF4, MMP7, FGF10, FGF3, ZAP70, LGALS3, SHC1, ALPL, CDC42EP4, ORAI1, CD19, ADGRB1, PRKD3, PRKD2, ERLN, IL3,
ARHGEF6, MMP3, CCL4, ITGA5, MYL2, SNX1, CHAMP1, NRAS, SERPINE1, FCER1G, TRPM7, PTPN11, RAB2A, ZEB2, TLR9, CYTH2, SERPINA4, PLCB2, CYTH3, TRIP10, PTGS2, SNAP23, PLEKHA1, VSIG4, CXCL2,
TOX4, ALPG, RIC8A, CTSB, PDPN, PLD2, TIMP1, TSPO, PDGFRB, PRKCZ, YAP1, PIEZO1, LCP2, FLT1, P2RX1, KNG1, MARCKS, BAX, S1PR2, CASP8, RAB14, RAB6A, RND3, TRPV4, RHOQ,
MMP13, CCR3, WNT5A, ARF3, DOCK8, LOX, TYROBP, SPNS1, SH3PXD2B, RRAS, NOTCH1, CTNND1, GTPBP4, SIGLEC1, PDPK1, LYVE1, RAB13, DBNL, ANPEP, LZTS1, MYO5C, ITGAV, NES, ALPP, FGD1,
TMSB4X, CD7, ICAM3, EPS15, SDC4, DLL4, TNS1, NF1, MTMR2, RAB11FIP2, OCLN, IBSP, CEACAM8, CAPN2, HDAC6, FOS, PLCG2, CD33, PLA2G4A, FNBP1L, SGK1, IQGAP2, H3-4, ITGAE, H3C7,
ACTN3, FUT4, CXCL9, IL5, H3-3B, ACAP2, CCR1, S100A4, CTSG, FOXP3, PPARG, H3-5, H3-7, H3C13, MYH2, BCL2L1, CTDSPL, SEPTIN7, TRPC6, RAB22A, SMAD2, BCR, NEB, RAP2B, ARHGDIB,
BECN1, DSPP, RAP1GAP, NCAM1, CD28, MSR1, PLAT, C1D, CBL, C1S, ACTR3, RHOF, TTF2, RICTOR, FFAR1, EPCAM, NCKIPSD, EIF4E, CD24, SLAIN2, FMN1, RAPGEF3, RASSF3, ARHGEF28, EPN1,
PTPRJ, CREB1, MCOLN1, H2BC21, SBDS, RPS6KA1, MYH1, EXOC4, BNIP2, CLTC, PAK4, CD300LB, NME1, GJA1, TERT, TSG101, ITGA3, CD151, THBS1, STAT1, ANXA1, TEK, VAV3, TRIM21, TLR3,
ATG5, MMP10, TGFB1I1, RAP1B, JAM3, SDC1, MLST8, GOLPH3, EXOC7, CLASRP, PLAUR, CLINT1, SHH, MYL12B, CD5, MON1A, TNS4, SRGAP2, CXCR6, ZNF395, ANGPT1, IGF1R, CCL25, RAP1A, SLC36A2,
DAB2, CCL20, CD59, ELMOD1, ECT2, SCRIB, CRKL, ICOS, EVL, FPR2, UNC119, ACTN2, FNBP1, PKM, ARL4C, ASAP2, RHOJ, MYL9, MAPRE3, EIF2AK3, ASAP1, PKP4, CAPZA1, WDR1, DDR1,
TGFA, P2RY1, IFNB1, NFKBIA, PARVA, SOS1, VIM, CCL22, TAGLN2, DNTT, HSPB3, HAX1, NCF2, MMUT, CHN1, TYRO3, CDC42EP5, TRPV2, CORO1B, RNASE3, CCRL2, TBC1D13, EDN1, RND2, EPRS1,
DBN1, CNOT11, STX4, ANLN, KIF5B, CTSK, RAB10, SRGAP1, LMNB1, COL1A1, CDKN2A, CAPZA2, ANXA8L1, CORO2A, CXCL16, ITGA6, BTK, SOX2, CCN2, PGR, CTLA4, FGF13, PRICKLE1, ATP12A, ATP4A,
POTEF, PIK3R1, EPB41L5, RAB7A, SLC36A3, INPP4A, ARHGAP31, ELMOD2, BLOC1S6, CXCL5, GZMB, ITIH4, CX3CL1, CADM1, IL3RA, NLRP3, FAM110A, CAPN1, FLOT1, PRAG1, GOLGA2, HSD17B4, NGF, DHX37, PTPMT1,
CCL17, SNX5, ITPR1, GNAQ, CD276, F8, ADCY10, DDR2, RAB11FIP3, SLIT3, TNS3, CABP5, ANXA6, POU5F1, PKN2, CTSL, SUN2, P4HB, ARPC5L, LAMP2, TRAF6, STMN1, CD99L2, EXOC6, MAPKAP1,
NANOG, ANXA7, DNM1L, RNF7, HBEGF, SMAD3, PIP4K2A, ARHGDIG, CDK4, SERPINB5, CASP9, STK24, SGCB, TCHP, FLT4, DGKZ, TLR7, AKT2, UTRN, TRPC1, PI4KB, LPAR2, CLTCL1, XKR8, RAN,
CCL11, BAIAP2L1, KRT19, AKAP13, CCR6, PLCB3, NF2, CD99, INPP4B, ARHGAP15, SYNE1, MBL2, CDK1, GPR135, ATG7, STARD13, CD38, CLEC6A, DENR, PI4K2B, SNX6, PI4KA, P2RY6, RAB43, MARVELD2,
DIAPH2, FERMT2, JAK2, STAT6, C5AR1, RAB27B, CLDN5, ACP5, PODXL, MCCC1, GPR183, BSG, EEF2, GSDMD, FMR1, MAPK14, TAGLN, RABGEF1, BDNF, ALCAM, PCSK9, ITGB4, EFNB1, SMPD1, CCL24,
HMGB1, C4A, WNT3A, CLASP1, FLOT2, S100A9, TNFRSF1A, CLIC1, TESK1, DLC1, EMD, KLRK1, COBL, SLC2A1, GRK2, RPS6KB1, ESS2, SP7, NHSL1, MRTFA, PCNA, THBD, CPA5, KLF2, ARG2,
MYO1G, SLIT2, ITGA1, LGALS4, TMOD4, HSPG2, ACKR2, ADD2, CDC42EP1, CD79A, IL11, LIMK2, PTAFR, CAVIN2, CSRP1, CTBP1, GFAP, CAV2, PMCH, BIRC5, SEPTIN1, MAP1B, LMNA, CDC42EP3, CDH15,
IFNA1, SH3BP5L, ARHGEF38, PFKFB3, EPN3, S1PR3, ARHGEF26, PHB2, SRF, NHERF2, ITGA4, EXOC1, ARHGAP17, RAB11FIP4, RAB31, PTPN12, GP9, ADRB2, TPTE2, EXOC5, AFDN, CD55, REL, ALK, GMFG,
CORO1C, NAAA, AP1AR, EPN2, FBXL15, CORO7-PAM16, VEGFC, ENAH, MAPK8, RGS18, FMN2, PLA2G2A, NANOS3, RUNX1, RACK1, PTPN1, PPFIBP1, ARL8B, DGKI, TYR, MCL1, SWAP70, CD82, TJP2, GFRA1,
HSPB1, CD2AP, GPR149, TIMP2, COMMD3-BMI1, SPAG9, COL18A1, SERPINF2, STK10, GLB1, AOC3, CD83, ITPR3, AIM2, BCL6, ALDH1A1, LMLN, C4B, KCNN4, CDK2, IQSEC1, SMAD4, POU2F1, NRP1, DOCK10,
CD69, TTYH3, DIABLO, ACKR3, PDGFB, NOD2, OSBP, EXOC8, SIRT1, PRKCB, RELA, BCL2L11, MCAM, RAB34, DPP4, PIP5K1A, LYZ, CTRB2, EXOC3, ANK2, CA2, AKAP1, NME2, ARF5, SCARF1

Link: http://amigo.geneontology.org/amigo/term/GO:0031143
